Organism: Candida dubliniensis CD36
Source: Gene Ontology annotations
Aspect: cellular component
Evidence codes: IEA electronic annotation

Genes annotated directly (1):
- CD36_44990 (uncharacterized protein): part of, IEA

Further genes annotated to more specific terms (2):
- MDN1 (AAA family ATPase midasin)
- CD36_86730 (uncharacterized protein)

GO term: preribosome
Any complex of pre-rRNAs, ribosomal proteins, and associated proteins formed during ribosome biogenesis.
Identifier: GO:0030684
Parent terms: is a ribonucleoprotein complex
Child terms with annotated genes: preribosome, large subunit precursor (1); preribosome, small subunit precursor (1)
